# germ-line sex determination (GO:0018992)

Organism: Drosophila melanogaster
Source: FlyEnrichr library GO Biological Process GeneRIF Predicted zscore
Set type: genes predicted for the term from their co-expression with genes already linked to it

Genes (94):
mod(mdg4), Polr2A, raptor, bin3, G9a, ago, elg1, slpr, Ubr3, Nup358, hop, del, Scm, SRPK, Chd1, Ranbp21, Jarid2, msl-1, BRWD3, Sas-4, mask, Tlk, Duox, Cenp-C, osa,
Taf4, dx, rictor, mnb, lola, hang, fs(1)h, ssp2, NSD, Tao, rno, dco, stx, gwl, asp, Blm, PolD1, btz, E(bx), east, cno, mus101, CycE, Capr, nej,
ADD1, Mi-2, SoYb, Ptp69D, dom, E23, skd, rig, Girdin, mbt, chm, PDZ-GEF, ovo, yem, lin, smg, Mgtor, wisp, Fs(2)Ket, da, kis, Sfmbt, H, polybromo, mu2,
Set8, Top1, woc, mahe, Acf, rin, Gug, srl, Brca2, Kdm5, tral, spd-2, spn-E, Pcl, Nup153, CycA, chif, Bap170, Top2
